# acid phosphatase complex

Organism: Rattus norvegicus
Source: Gene Ontology annotations
Aspect: cellular component
Evidence codes: ISO sequence orthology

A protein complex which is capable of acid phosphatase activity.

Genes annotated directly (1):
- Acp3 (acid phosphatase 3): part of, ISO

Identifier: GO:1904097
Parent terms: is a phosphatase complex
